malate dehydrogenase (decarboxylating) (NADP+) activity
Xenopus tropicalis, Gene Ontology annotations

Catalysis of the reaction: (S)-malate + NADP+ = pyruvate + CO2 + NADPH.

Identifier: GO:0004473
Parent terms: is a malic enzyme activity; is a oxidoreductase activity, acting on the CH-OH group of donors, NAD or NADP as acceptor
Aspect: molecular function
Evidence codes: IBA biological aspect of ancestor; IEA electronic annotation

Genes annotated directly (3):
- me1 (malic enzyme 1, NADP(+)-dependent, cytosolic): enables, IEA
- me2 (malic enzyme 2, NAD(+)-dependent, mitochondrial): enables, IBA
- me3 (malic enzyme 3, NADP(+)-dependent, mitochondrial): enables, IEA; IBA
